# melanocortin receptor activity

Organism: Homo sapiens
Source: Gene Ontology annotations
Aspect: molecular function
Evidence codes: IBA biological aspect of ancestor; IEA electronic annotation; TAS traceable author statement

Combining with melanocortin to initiate a change in cell activity.

Genes annotated directly (5):
- MC1R (melanocortin 1 receptor): enables, TAS PMID:9571181; IEA
- MC3R (melanocortin 3 receptor): enables, TAS PMID:8175743; IEA
- MC2R (melanocortin 2 receptor): enables, TAS PMID:1325670; IEA
- MC4R (melanocortin 4 receptor): enables, TAS PMID:8794897; IEA
- MC5R (melanocortin 5 receptor): enables, TAS PMID:7739752; IEA; IBA

Further genes annotated to more specific terms (1):
- OPRM1 (opioid receptor mu 1)

Identifier: GO:0004977
Parent terms: is a G protein-coupled peptide receptor activity
Child terms with annotated genes: corticotropin receptor activity (5); beta-endorphin receptor activity (1); melanocyte-stimulating hormone receptor activity (4)
